Organism: Sus scrofa
Source: Gene Ontology annotations
Aspect: molecular function
Evidence codes: IBA biological aspect of ancestor

Genes annotated directly (1):
- PIGW (phosphatidylinositol glycan anchor biosynthesis class W): enables, IBA

GO term: glucosaminyl-phosphatidylinositol O-acyltransferase activity
Catalysis of the reaction: 6-(alpha-D-glucosaminyl)-1-(1,2-diacyl-sn-glycero-3-phospho)-1D-myo-inositol + fatty acyl-CoA = 2-acyl-6-(alpha-D-glucosaminyl)-1-(1,2-diacyl-sn-glycero-3-phospho)-1D-myo-inositol + CoA.
Identifier: GO:0032216
Synonyms: glucosaminyl-phosphotidylinositol O-acyltransferase activity
Parent terms: is a acyltransferase activity, transferring groups other than amino-acyl groups
